amino acid biosynthetic process
Xenopus tropicalis, Gene Ontology annotations

The chemical reactions and pathways resulting in the formation of amino acids, organic acids containing one or more amino substituents.

Identifier: GO:0008652
Synonyms: amino acid anabolism; amino acid biosynthesis; amino acid formation; amino acid synthesis; cellular amino acid biosynthetic process
Parent terms: is a amino acid metabolic process; is a biosynthetic process
Child terms with annotated genes: aspartate family amino acid biosynthetic process (6); serine family amino acid biosynthetic process (8); pyruvate family amino acid biosynthetic process (1); glutamate family amino acid biosynthetic process (15); GABA biosynthetic process (3); L-selenocysteine biosynthetic process (2); L-citrulline biosynthetic process (1); beta-alanine biosynthetic process (2); carnosine biosynthetic process (1); D-serine biosynthetic process (1); erythrose 4-phosphate/phosphoenolpyruvate family amino acid biosynthetic process (1)
Aspect: biological process
Evidence codes: IEA electronic annotation

Genes annotated directly (1):
- aldh18a1 (aldehyde dehydrogenase 18 family member A1): acts upstream of or within, IEA

Further genes annotated to more specific terms (38):
- otc (ornithine transcarbamylase)
- oat (ornithine aminotransferase)
- psph (phosphoserine phosphatase)
- srr (serine racemase)
- carns1 (carnosine synthase 1)
- asl (argininosuccinate lyase)
- gad1.2 (glutamate decarboxylase 1 (brain, 67kDa), gene 2)
- MGC75760 (uncharacterized protein MGC75760)
- hacl2 (2-hydroxyacyl-CoA lyase 2)
- pycr3 (pyrroline-5-carboxylate reductase 3)
- gad1 (glutamate decarboxylase 1)
- mthfr (methylenetetrahydrofolate reductase (NAD(P)H))
- noxred1 (NADP-dependent oxidoreductase domain containing 1)
- gls2 (glutaminase 2)
- shmt1 (serine hydroxymethyltransferase 1 (soluble))
- pycr1 (pyrroline-5-carboxylate reductase family, member 1)
- gad2 (glutamate decarboxylase 2)
- dpyd (dihydropyrimidine dehydrogenase)
- cth (cystathionine gamma-lyase)
- glull.1 (glutamate-ammonia ligase like 1)
- shmt2 (serine hydroxymethyltransferase 2 (mitochondrial))
- asns (asparagine synthetase (glutamine-hydrolyzing))
- ass1 (argininosuccinate synthase 1)
- LOC100498257 (glutamine synthetase)
- cbs (cystathionine-beta-synthase)
- nags (N-acetylglutamate synthase)
- upb1 (ureidopropionase, beta)
- mtr (5-methyltetrahydrofolate-homocysteine methyltransferase)
- glull (glutamate-ammonia ligase like)
- psat1 (phosphoserine aminotransferase 1)
- sephs3 (selenophosphate synthetase 3)
- stag1 (STAG1 cohesin complex component)
- pah (phenylalanine hydroxylase)
- agxt (alanine--glyoxylate and serine-- pyruvate aminotransferase)
- gls (glutaminase)
- phgdh (phosphoglycerate dehydrogenase)
- got1 (glutamic-oxaloacetic transaminase 1)
- sephs1 (selenophosphate synthetase 1)
